GO term: sulfate adenylyltransferase (ADP) activity
Species: Caenorhabditis elegans
Database: Gene Ontology annotations
Description: Catalysis of the reaction: ADP + H+ + sulfate = 5'-adenylyl sulfate + phosphate.
Identifier: GO:0004780
Synonyms: ADP:sulfate adenylyltransferase activity; sulphate adenylyltransferase (ADP) activity
Parent terms: is a sulfate adenylyltransferase activity
Aspect: molecular function
Evidence codes: IDA direct assay

Genes annotated directly (1):
- dcs-1 (5'-(N(7)-methyl 5'-triphosphoguanosine)-;m7GpppX diphosphatase): enables, IDA PMID:19896942
